Gene list: response to UV (GO:0009411)
Species: Caenorhabditis elegans
Database: WormEnrichr library GO Biological Process GeneRIF Predicted zscore
Set type: genes predicted for the term from their co-expression with genes already linked to it

Genes (200):
aap-1, abi-1, aka-1, ani-1, apc-17, athp-1, athp-2, B0511.12, bath-15, bltp-2, C27D9.1, C27F2.7, C30G12.6, C32D5.10, C50B6.3, C50E3.5, C50F2.2, cbd-1, cdt-2, cec-10, ced-3, chs-1, citk-2, clk-2, cpar-1,
cpb-3, cpg-1, cye-1, D1044.6, deps-1, dgk-4, dgtr-1, dna-2, dog-1, duo-1, duo-3, egg-1, egg-2, egg-3, egg-4, egg-6, ego-1, elli-1, F01G4.4, F20G4.2, F26G1.1, F31F6.1, F31F6.3, F45F2.10, F54E12.2,
F56C9.6, F57C9.4, gla-3, gld-3, gldi-6, glp-1, gls-1, gon-4, gpa-16, gsox-1, H04D03.2, H05L14.2, hat-1, hcp-1, herd-1, heri-1, him-1, him-6, hira-1, hpo-40, hrde-1, hrpk-2, htp-3, icp-1, ima-1,
ima-2, ints-1, isw-1, K05C4.4, K09D9.12, K11H3.4, K11H3.8, K12D12.5, kin-4, klc-1, klp-18, klp-19, lat-1, let-99, lex-1, lin-36, lotr-1, M116.5, mask-1, mel-28, memi-1, memi-2, memi-3, mes-4, met-2,
mex-1, mip-1, mip-2, mog-7, morc-1, mre-11, mrp-4, msh-5, msh-6, mut-7, nefr-1, nemp-1, nfx-1, nmy-2, nos-1, npp-10, npp-14, npp-21, npp-3, npp-6, npp-7, npp-8, npp-9, orc-1, par-3,
par-4, parp-1, perm-1, pid-5, plk-1, pold-1, pole-1, polq-1, ppm-1.D, pqn-59, ptc-1, puf-11, puf-3, puf-5, puf-8, pup-2, R10E4.11, R10H10.7, R119.1, rcor-1, rev-3, rga-3, rict-1, rme-2, rmh-1,
rnp-8, rod-1, rrf-3, rskn-1, rtel-1, sas-1, scc-1, scc-3, sel-5, sep-1, sin-3, sinh-1, smc-4, smc-6, smgl-2, snpc-4, spd-5, sqv-1, sqv-5, srgp-1, sumv-1, T11G6.5, T19B4.5, T26A5.2, tbcd-1,
tim-1, ubr-5, unc-71, usp-48, W04A8.6, W06B4.1, wago-1, wdr-5.3, wee-1.3, xnd-1, xpc-1, xpf-1, Y43E12A.3, Y48G1C.8, Y53C12A.11, Y53F4B.9, Y57A10A.1, Y57A10A.31, zim-3, ZK809.5, ZK973.1, ztf-1, ztf-20, ztf-8, zyg-9
